Organism: Homo sapiens
Source: Enrichr library Rare Diseases AutoRIF ARCHS4 Predictions
Set type: genes associated with a disease
Resource: https://amp.pharm.mssm.edu/geneshot/

Genes (200):
GTF2I, TRRAP, GCN1, EEF2, INTS1, MTA1, USP5, SCRIB, MAT1A, POLR2A, ERF, PPP5C, MST1, EPHB4, AHCY, ATXN7L3, PLCB3, ATXN2L, TAOK2, APH1A, UBQLN4, CTNND1, SMPD4, P4HB, ACIN1,
PIP5K1A, CNOT1, UBR4, CARM1, SURF4, NFE2L1, MOGS, DAG1, HDLBP, DDX42, KHSRP, UGT2B7, ASGR2, GJB1, FUBP3, SMG5, ZNF282, HNRNPUL2-BSCL2, NACC1, PCYT2, ARHGAP35, PBX2, EIF4G1, SBF1, PRPF8,
CCAR2, PCK2, SPINDOC, RAD23B, ATRN, ARHGEF11, LSS, WDR5, NOMO1, GPS1, TMEM94, HYOU1, TBC1D9B, CLUH, ZDHHC5, F2, RNF40, INPPL1, CERS2, SEPTIN2, HNRNPUL1, F7, PAH, ADIPOR2, HNRNPL,
SERPINF2, CPB2, ZC3H7B, HTT, FBXL19, POR, DGCR2, TRIM28, MBL2, FGA, HPX, SREBF2, APOA5, GANAB, C8A, NUP205, CHERP, SEPTIN9, PRRC2B, DHX37, PRPF19, PROC, DHCR7, PTMS, SLC25A1,
BLTP2, UPF1, FTCD, PTPA, RAB11FIP3, SEC61A1, AP3D1, CDC42BPB, ILF3, EXOC7, AKT1, HDGF, RTKN, PHRF1, SCAF1, TMEM63B, HCFC1, LARP1, CLTC, GATAD2A, MCM3AP, EIF3B, POM121, ZBTB12, GPR107,
CDK16, GBF1, SLC39A14, PRRC2A, HIRA, NDST1, ABL1, GTF2IP4, EIF3C, PSMD3, DDB1, U2AF2, PES1, PDIA4, TRAF7, LRRC59, NELFB, DVL3, MYBBP1A, KDM5C, LMNB2, CHD4, FADS2, GLYCTK, SRCAP,
HNRNPU, DIDO1, PTBP1, MAZ, MTOR, ITIH1, HGFAC, SNRNP200, PLXNB2, SENP3, LMNB1, SUPT6H, CNOT3, NONO, NOP9, VAV2, HUWE1, PCNX3, UBA1, ORMDL3, ANKRD52, FGB, USP19, ZNF768, INCENP,
STRN4, RRBP1, SMARCD1, VCP, MGAT4B, IPO4, SLC39A7, CTNNA1, GLUD1, SETD1A, LRP5, PLCG1, BAG6, SLC25A10, E2F1, CPSF7, ANAPC2, SLC4A2, GTF3C1, TM9SF4, FGFR4, SEC16A, FAM168B, ALDH4A1, SMARCD2

Gene list: Bladder cancer childhood
